Disease: D-glyceric aciduria
Species: Xenopus laevis
Database: Alliance of Genome Resources disease annotations
Description: An inherited metabolic disorder characterized by impaired serine and fructose metabolism resulting in elevated excretion of D-glyceric acid that has material basis in homozygous or compound heterozygous mutation in the GLYCTK gene on chromosome 3p21.2.
Identifier: DOID:0111626
Synonyms: deficiency of glycerate kinase; D-glycerate kinase deficiency; D-Glyceric Acidemia; D-Glycericacidemia; glycerate kinase deficiency; GLYCTK-RELATED CONDITION
Parent terms: is a autosomal recessive disease; is a carbohydrate metabolic disorder
Evidence codes: IEA electronic annotation

Associated genes (1):
- glyctk.L (glycerate kinase L homeolog): implicated via orthology, IEA based on GLYCTK (Hsa)
